# benzyloxycarbonylleucyl-leucyl-leucine aldehyde

Organism: Homo sapiens
Source: Harmonizome dataset CTD Gene-Chemical Interactions
Set type: chemical
Association: gene-chemical associations by manual literature curation
Measurement: association by literature curation

Genes (210):
ACE, ACHE, AGT, AHR, AKR1C1, AKR1C3, AKT1, APP, AR, ARNT, ATF3, ATF4, ATP1A1, ATP7B, BAG3, BAX, BBC3, BCL2, BCL2L1, BIRC5, CANX, CASP1, CASP3, CASP6, CASP7,
CASP8, CASP9, CAV1, CCL2, CCNB1, CCND1, CCS, CDC20, CDK2, CDKN1B, CEBPA, CEBPB, CEBPD, CEBPE, CFLAR, CFTR, CRYAA, CTNNB1, CXCL1, CXCL8, CYCS, CYP1A1, CYP1B1, DDIT3, DFFA,
DFFB, DIO2, DNAJB1, DNAJC7, DNMT1, DNMT3A, DNMT3B, DPP7, E2F1, EGFR, EIF2S1, EIF4E, ELAVL1, EP300, ERBB2, ERBB3, ERN1, ESR1, ESR2, FASLG, FN1, FOS, FOSL1, FOXM1, FOXO1,
FTH1, FTL, GABBR2, GJA1, GLS, GRIA1, GRIA2, GSTP1, H2AX, H4C16, HAX1, HDAC1, HDAC2, HIF1A, HIPK2, HMOX1, HNRNPK, HSF1, HSF2, HSF4, HSPA1A, HSPA1B, HSPA4, HSPA5, HSPB1,
HTRA2, ICAM1, IFNG, IGF2, IL18, IL1A, IL1B, IL6, IRF8, ITGAM, JUN, JUNB, KAT5, KEAP1, MAPK8, MBD2, MBD3, MCL1, MDM2, MECP2, MGMT, MMP9, MYC, NANOG, NCOA3,
NCOR1, NCOR2, NFAT5, NFE2L2, NFKB1, NFKBIA, NFKBIB, NFKBIE, NGLY1, NOL3, NOS2, NOS3, NQO1, NR1I3, NR3C1, OPRD1, PARK7, PARP1, PDCD6IP, PDYN, PFKFB3, PGR, PLOD3, PMAIP1, PPARG,
PPARGC1A, PRKCB, PRKCD, PRKCSH, PRKN, PSMC5, PSMD4, PTEN, PTGER1, PTGES3, PTGS2, RAD51, RARA, RASSF5, RBL1, RBP3, RCN2, RELA, RXRA, SCARB1, SESN2, SET, SLC10A2, SLC11A2, SLC2A1,
SLC31A1, SLC39A4, SOCS3, SOD1, SOD2, SP1, SP3, SRSF2, STAT1, STAT6, STS, SYP, TAF1, TARDBP, TERT, TNF, TNFRSF10A, TNFRSF10B, TNNI3, TOP2A, TP53, TP63, TSC22D3, TXNL1, TYMP,
TYMS, TYR, UBXN1, USP28, VCAM1, VCP, VEGFA, VHL, XBP1, XIAP

Link: http://ctdbase.org/detail.go?type=chem&acc=C072553
